Organism: Mus musculus
Source: Mouse Genome Informatics, Mammalian Phenotype annotations of single-gene genotypes

Genes whose perturbation gives this phenotype (3):
- Hba (hemoglobin alpha chain complex): Hba<b2(th)>/Hba<+> PMID:430558; Hba<b3(th)>/Hba<+> PMID:430558
- Nckap1l (NCK associated protein 1 like): Nckap1l<m1Iri>/Nckap1l<m1Iri> PMID:19015308
- Ttc7 (tetratricopeptide repeat domain 7): Ttc7<fsn-Jic>/Ttc7<fsn-Jic> PMID:16093647

Phenotype: dacryocytosis
presence of teardrop-shaped red blood cells
Identifier: MP:0010176
Synonyms: tear-shaped erythrocytes
Parent terms: is a abnormal erythrocyte morphology
